Transcription factor: ZNF678 (zinc finger protein 678)
Species: Homo sapiens
Database: ChEA3 tissue library, skin
Content: genes co-expressed with the factor in samples of this tissue

Co-expressed genes (300):
STRBP, ACVR2B, WNK3, DCP2, CECR2, MDN1, MATR3, LIN28B, MED12L, RP5-1155K23.4, SINHCAF, N4BP2, JARID2, ZNF525, SP4, FAM184A, JADE1, SALL4, TRIM71, CHD7, TET1, LIN28A, CPSF6, BNIP3P9, USP44,
USP9X, STK26, ZNF121, ANKRD18CP, ZNF730, NR6A1, MSH2, PSIP1, JAKMIP2, ZNF462, CRIP3, BEND4, GRID2, RIMS4, CNTNAP2, AC124312.1, PROKR1, ZNF92, ADAMTS20, L1TD1, IGF2BP1, POU2F1, ZIC5, ZNF107, TUNAR,
UNC5D, ADD2, RBM12B, KCNG3, GABRB3, TEX15, RP11-554D14.2, ADGRV1, CTD-2561J22.2, SEPHS1, KLKB1, SMARCA5, KDM6A, EPHA7, TMEM178B, CXADR, NUCKS1, TAFA4, TERF1, DNMT3B, IQGAP2, KLHL23, ZFP42, ANKRD34B, NFE2L3,
JMJD1C, NANOG, APELA, ZNF589, ADCY2, ZNF649, NAP1L3, FAM169A, DPPA4, E2F5, CRIPTO, HLA-DPB2, VASH2, FREM2, POLR3G, ZNF850, ATF7IP, AGTPBP1, VWDE, ADAM22, HTR2C, NLN, CAMKV, CALCR, LIG3,
KDM5B, ARHGAP19, PIM2, VRTN, ARID3B, KIF5C, AASS, FZD3, PPP1R9A, ZNF732, CRYGEP, ZNF204P, CTDSPL2, SYT4, ZNF714, FZD5, PHF21B, MSH6, PHC1, RP5-862P8.2, OTX2, H1-3, RASL11B, RIMKLB, MBTD1,
KIF1A, BNIP3P22, PDE9A, FUBP1, OGDHL, PANK3, SEMA6A, ANOS1, IL17RD, ZIC3, MIS18BP1, ANO5, SALL2, CGNL1, SNRPN, ZIC2, RAB3C, NMRK2, FNBP1L, ARFGEF1, HOMER1, G3BP1, TMEM132B, CBX2, RAB17,
GPR160, SLAIN1, ZNF138, GPR63, SYT6, TRIM24, PPM1B, ZBTB44, NUFIP2, KBTBD8, RBM12, PRDM14, UBR5, HELLS, BRWD3, CTPS2, RP11-255A11.4, IGF2BP3, RBM27, PREX2, LRP6, H2BC9, PURG, CALB1, SCN4A,
TAF4B, TUBB2B, MSANTD3-TMEFF1, ZNF626, GALNT17, H1-6, LARP7, GABRA5, DENND11, PARG, RCOR2, RP11-520B13.8, KLHDC7A, TSPAN33, SYT1, PDZD4, NUP205, CAND1, ZNF724, PPP2R2B, PIPOX, RIT2, ZNF43, SMARCAD1, PCDHA11,
PHC1P1, ZNF551, RBM26, USP28, GCNT2, HPCAL4, UNC13A, NUDT10, CNMD, PROM1, JPH3, TMEM196, AF165138.7, HAUS6, ABHD12B, CEBPZ, STAU2, ANAPC1, LRRC3B, U2SURP, GULP1, UGT8, H2BC14, DGKK, H2BC6,
PODXL, H4C6, TEK, HESX1, PRM1, ZNF695, GPBP1, SLC7A3, SLC2A3, CHST4, WDHD1, XPO1, ZMYM2, RNF138, KIAA1143, RP11-277E18.2, BMPR1A, YBX2, LCK, AIF1L, PPM1E, ZNF738, RAB11FIP4, RP11-524C21.1, ZBTB39,
RPRD1A, PDE7A, PIKFYVE, ZDHHC19, GLDC, RABGAP1L, DNA2, AK4, CACNA1I, ZNF90, PAWR, RIF1, ZDHHC22, N4BP3, DIAPH2, QTRT1P1, H2BC10, PCDHAC1, ZNF483, MSX2P1, BUB1B, ABI2, ADCYAP1R1, KLHL4, RAB39A,
ENHO, RP11-168P6.2, FAR2P2, GPR27, ZNF254, KDM1A, ICE1, BRWD1, NLGN4X, NUDT21, CENPVL1, RP11-141O19.1, ZNF93, EPB41, ZNF644, MAP4K3, GABRQ, ICE2, RP11-420K14.3, NUP133, ZSCAN10, PGM2L1, STOX2, MIER3, RNF2P1
